# aqueous adaptation defective WBPhenotype:0001444

Organism: Caenorhabditis elegans
Source: WormEnrichr library Phenotypes WormBase 2018
Set type: genes associated with a phenotype

Genes (29):
aaim-1 avr-14 avr-15 bas-1 basl-1 cat-1 cat-2 cat-4 dat-1 dop-1 dop-2 dop-3 eat-4 glr-1 glr-2 gpc-1 hpo-8 lgc-54 mod-1 mod-5 nmr-1 ntc-1 ntr-1 odr-3 ser-1
sls-2.5 tph-1 vps-54 ZK1290.18
